Compound: PD233900
Species: Homo sapiens
Database: Probes & Drugs

Targets (5):
- ALDH1A1 (aldehyde dehydrogenase 1 family member A1): biochemical pActivity 4.35
- AMPC: biochemical pActivity 4.95
- F2 (coagulation factor II, thrombin): biochemical pActivity 9.0
- FFP: biochemical pActivity 4.5
- TGR: biochemical pActivity 4.35
